Organism: Sus scrofa
Source: Gene Ontology annotations
Aspect: biological process
Evidence codes: IBA biological aspect of ancestor; IEA electronic annotation; ISS sequence or structural similarity

Genes annotated directly (5):
- B3GAT2 (beta-1,3-glucuronyltransferase 2): involved in, IBA
- B3GAT3 (beta-1,3-glucuronyltransferase 3): involved in, IBA
- B3GAT1 (beta-1,3-glucuronyltransferase 1): involved in, IBA
- CS (citrate synthase): involved in, ISS; IBA; IEA
- SIAE (sialic acid acetylesterase): involved in, IBA; IEA

Genes annotated directly: involved in, IEA (133):
- SPAM1 (sperm adhesion molecule 1)
- MAN1A1 (mannosidase alpha class 1A member 1)
- HYAL2 (hyaluronidase 2)
- CHST3
- YDJC (YdjC chitooligosaccharide deacetylase homolog)
- KL (klotho)
- HKDC1 (hexokinase domain containing 1)
- CHI3L2 (chitinase 3 like 2)
- A0A286ZJJ9
- TREH (trehalase)
- IDUA (alpha-L-iduronidase)
- GK2 (glycerol kinase 2)
- GAA (alpha glucosidase)
- MGAM (maltase-glucoamylase)
- MAN1C1 (mannosidase alpha class 1C member 1)
- CASD1 (CAS1 domain containing 1)
- GCKR (glucokinase regulator)
- HYAL3 (hyaluronidase 3)
- GBA2 (glucosylceramidase beta 2)
- CHID1 (chitinase domain containing 1)
- IDNK (IDNK gluconokinase)
- HK2 (hexokinase 2)
- GPD1 (glycerol-3-phosphate dehydrogenase 1)
- GLB1L3 (beta-galactosidase-1-like protein 3)
- FGGY
- GPD1L (glycerol-3-phosphate dehydrogenase 1 like)
- A0A287BD08
- LOC397380 (beta-1,4-galactosyltransferase 4)
- MYORG (myogenesis regulating glycosidase)
- HYAL4 (hyaluronidase 4)
- NPL (N-acetylneuraminate pyruvate lyase)
- GLB1L2 (galactosidase beta 1 like 2)
- GLB1L (galactosidase beta 1 like)
- CHIT1 (chitinase 1)
- FBP1 (fructose-bisphosphatase 1)
- FBP2 (fructose-bisphosphatase 2)
- HYAL1 (hyaluronidase 1)
- SLC3A1 (solute carrier family 3 member 1)
- PHKB (phosphorylase kinase regulatory subunit beta)
- GALM (galactose mutarotase)
- GK (glycerol kinase)
- A0A287AV28
- PGM2 (phosphoglucomutase 2)
- GUSB (glucuronidase beta)
- XYLB (xylulokinase)
- PHKA1 (phosphorylase kinase regulatory subunit alpha 1)
- PHKA2 (phosphorylase kinase regulatory subunit alpha 2)
- CHST4
- EDEM3 (ER degradation enhancing alpha-mannosidase like protein 3)
- GBGT1 (globoside alpha-1,3-N-acetylgalactosaminyltransferase 1)
- PGM3 (phosphoglucomutase 3)
- B4GALT1 (beta-1,4-galactosyltransferase 1)
- LOC100625897 (lactase/phlorizin hydrolase)
- GBE1 (1,4-alpha-glucan branching enzyme 1)
- HK1 (hexokinase 1)
- OVGP1 (oviductal glycoprotein 1)
- GFPT1 (glutamine--fructose-6-phosphate transaminase 1)
- AGL (amylo-alpha-1, 6-glucosidase, 4-alpha-glucanotransferase)
- H6PD (hexose-6-phosphate dehydrogenase/glucose 1-dehydrogenase)
- CTBS (chitobiase)
- NAGA (alpha-N-acetylgalactosaminidase)
- FUT2 (fucosyltransferase 2)
- A0A287B063
- HEXD (hexosaminidase D)
- HK3 (hexokinase 3)
- PGM2L1 (phosphoglucomutase 2 like 1)
- LANCL3 (LanC like family member 3)
- MAN2B2 (mannosidase alpha class 2B member 2)
- MAN2A2 (mannosidase alpha class 2A member 2)
- LOC100522551
- CHST7
- MAN2C1 (mannosidase alpha class 2C member 1)
- GANAB (glucosidase II alpha subunit)
- PYGL (glycogen phosphorylase L)
- HEXB (hexosaminidase subunit beta)
- GFPT2 (glutamine-fructose-6-phosphate transaminase 2)
- MOGS (mannosyl-oligosaccharide glucosidase)
- EDEM1 (ER degradation enhancing alpha-mannosidase like protein 1)
- ST6GAL2 (ST6 beta-galactoside alpha-2,6-sialyltransferase 2)
- CHIA (chitinase acidic)
- A0A287AN73
- SHPK (sedoheptulokinase)
- SPATA20 (spermatogenesis associated 20)
- GGTA1 (glycoprotein alpha-galactosyltransferase 1)
- LANCL2 (LanC like glutathione S-transferase 2)
- FUCA2 (alpha-L-fucosidase 2)
- CHST1
- PARG (poly(ADP-ribose) glycohydrolase)
- PYGM (glycogen phosphorylase, muscle associated)
- GLA (galactosidase alpha)
- MPI (mannose phosphate isomerase)
- GBA3 (glucosylceramidase beta 3)
- GNPDA1 (glucosamine-6-phosphate deaminase 1)
- TKFC (triokinase and FMN cyclase)
- MAN1A2 (mannosidase alpha class 1A member 2)
- FUCA1 (alpha-L-fucosidase 1)
- SLC3A2 (solute carrier family 3 member 2)
- PGLS (6-phosphogluconolactonase)
- FUT1 (fucosyltransferase 1 (H blood group))
- GALK2 (galactokinase 2)
- MGAM2 (maltase-glucoamylase 2 (putative))
- LCTL (lactase like)
- HEXA (hexosaminidase subunit alpha)
- LOC100625807 (lactase/phlorizin hydrolase)
- RENBP (renin binding protein)
- SI (sucrase-isomaltase)
- GNPDA2 (glucosamine-6-phosphate deaminase 2)
- LOC110258087 (endoplasmic reticulum mannosyl-oligosaccharide 1,2-alpha-mannosidase)
- ADPGK (ADP dependent glucokinase)
- GLB1 (galactosidase beta 1)
- EDEM2 (ER degradation enhancing alpha-mannosidase like protein 2)
- TALDO1 (transaldolase 1)
- CHI3L1 (chitinase 3 like 1)
- GK5 (glycerol kinase 5)
- LOC100156618
- MAN2B1 (mannosidase alpha class 2B member 1)
- B4GALT7 (beta-1,4-galactosyltransferase 7)
- A0A286ZJU7
- B4GALT5 (beta-1,4-galactosyltransferase 5)
- MAN2A1 (mannosidase alpha class 2A member 1)
- PYGB (glycogen phosphorylase B)
- MANBA (mannosidase beta)
- GANC (glucosidase alpha, neutral C)
- CHST2
- B4GALT2 (beta-1,4-galactosyltransferase 2)
- FUT2B (fucosyltransferase 2B)
- I3LVS2
- GLT6D1 (glycosyltransferase 6 domain containing 1)
- B4GALT6 (beta-1,4-galactosyltransferase 6)
- LANCL1 (LanC like glutathione S-transferase 1)
- MAN1B1 (mannosidase alpha class 1B member 1)
- B4GALT3 (beta-1,4-galactosyltransferase 3)
- KLB (klotho beta)

Genes annotated directly: involved in, IEA; IBA (8):
- I3LSA5
- PGGHG (protein-glucosylgalactosylhydroxylysine glucosidase)
- PGM5 (phosphoglucomutase 5)
- RPE (ribulose-5-phosphate-3-epimerase)
- LOC100153854 (pancreatic alpha-amylase)
- LOC110258046
- AMY2 (amylase, alpha 2B (pancreatic))
- I3LLP2

Further genes annotated to more specific terms (140):
- A0A287AHT6
- A0A8D1QC55
- A0A8W4FE58
- A0A8W4FFL2
- A0A8W4FJQ9
- A0A8W4FKD8
- ACADM (acyl-CoA dehydrogenase medium chain)
- AKR1A1 (aldo-keto reductase family 1 member A1)
- AKR1B1 (aldo-keto reductase family 1 member B)
- ALDOA (aldolase, fructose-bisphosphate A)
- ALDOB (aldolase, fructose-bisphosphate B)
- ALDOC (aldolase, fructose-bisphosphate C)
- ANGPTL3 (angiopoietin like 3)
- APOD (apolipoprotein D)
- ATG2A (autophagy related 2A)
- ATG2B (autophagy related 2B)
- ATG3 (autophagy related 3)
- B3GALNT1 (beta-1,3-N-acetylgalactosaminyltransferase 1)
- B3GALT1 (beta-1,3-galactosyltransferase 1)
- BPGM (bisphosphoglycerate mutase)
- BRAT1 (BRCA1 associated ATM activator 1)
- CBR2 (carbonyl reductase 2)
- CHST10
- CHST11
- CHST12
- CHST13
- CHST14
- CHST15
- CHST8
- CHST9
- COQ2 (coenzyme Q2, polyprenyltransferase)
- CRTC2 (CREB regulated transcription coactivator 2)
- CRY1 (cryptochrome circadian regulator 1)
- DCXR (dicarbonyl and L-xylulose reductase)
- ENO1 (enolase 1)
- ENO2 (enolase 2)
- ENO3 (enolase 3)
- ENO4 (enolase 4)
- ENOSF1 (enolase superfamily member 1)
- EPM2A (EPM2A glucan phosphatase, laforin)
- EXT1 (exostosin glycosyltransferase 1)
- FBN1 (fibrillin 1)
- FBN2 (fibrillin 2)
- FBN3 (fibrillin 3)
- FPGT (fucose-1-phosphate guanylyltransferase)
- FUOM (fucose mutarotase)
- FUT4 (fucosyltransferase 4)
- FUT9 (fucosyltransferase 9)
- G6PC1 (glucose-6-phosphatase catalytic subunit 1)
- G6PC2 (glucose-6-phosphatase catalytic subunit 2)
- G6PC3 (glucose-6-phosphatase catalytic subunit 3)
- G6PD (glucose-6-phosphate dehydrogenase)
- GALE (UDP-galactose-4-epimerase)
- GALK1 (galactokinase 1)
- GALT (galactose-1-phosphate uridylyltransferase)
- GAPDH (glyceraldehyde-3-phosphate dehydrogenase)
- GAPDHS (glyceraldehyde-3-phosphate dehydrogenase, spermatogenic)
- GDE1 (glycerophosphodiester phosphodiesterase 1)
- GDPD1 (glycerophosphodiester phosphodiesterase domain containing 1)
- GDPD2 (glycerophosphodiester phosphodiesterase domain containing 2)
- GDPD3 (glycerophosphodiester phosphodiesterase domain containing 3)
- GDPD5 (glycerophosphodiester phosphodiesterase domain containing 5)
- GDPGP1 (GDP-D-glucose phosphorylase 1)
- GNPTAB (N-acetylglucosamine-1-phosphate transferase subunits alpha and beta)
- GNPTG (N-acetylglucosamine-1-phosphate transferase subunit gamma)
- GOT1 (glutamic-oxaloacetic transaminase 1)
- GPCPD1 (glycerophosphocholine phosphodiesterase 1)
- GPI (glucose-6-phosphate isomerase)
- GSTO1 (glutathione S-transferase omega 1)
- GSTO2 (glutathione S-transferase omega 2)
- GULO (gulonolactone (L-) oxidase)
- GYG1 (glycogenin 1)
- GYG2 (glycogenin 2)
- GYS1 (glycogen synthase 1)
- GYS2 (glycogen synthase 2)
- HAS1 (hyaluronan synthase 1)
- HAS2 (hyaluronan synthase 2)
- KCNJ11 (potassium inwardly rectifying channel subfamily J member 11)
- KCNQ1 (potassium voltage-gated channel subfamily Q member 1)
- KHK (ketohexokinase)
- LALBA (lactalbumin alpha)
- LOC102161156 (protein O-mannose kinase)
- LRP5 (LDL receptor related protein 5)
- MDH2 (malate dehydrogenase 2)
- MGAT2 (alpha-1,6-mannosyl-glycoprotein 2-beta-N-acetylglucosaminyltransferase)
- MPDU1 (mannose-P-dolichol utilization defect 1)
- NANS (N-acetylneuraminate synthase)
- NEU1 (neuraminidase 1)
- NEU2 (neuraminidase 2)
- NEU3 (neuraminidase 3)
- NEU4 (neuraminidase 4)
- NR1D1 (nuclear receptor subfamily 1 group D member 1)
- OAS1 (2'-5'-oligoadenylate synthetase 1)
- OTOG (otogelin)
- OTOGL (otogelin like)
- PC (pyruvate carboxylase)
- PCK1 (phosphoenolpyruvate carboxykinase 1)
- PCK2 (phosphoenolpyruvate carboxykinase 2, mitochondrial)
- PFKFB2 (6-phosphofructo-2-kinase/fructose-2,6-biphosphatase 2)
- PFKL (phosphofructokinase, liver type)
- PFKM (phosphofructokinase, muscle)
- PFKP (phosphofructokinase, platelet)
- PGAM1 (phosphoglycerate mutase 1)
- PGAM2 (phosphoglycerate mutase 2)
- PGK1 (phosphoglycerate kinase 1)
- PGK2 (phosphoglycerate kinase 2)
- PGP (phosphoglycolate phosphatase)
- PHKG1 (phosphorylase kinase catalytic subunit gamma 1)
- PHKG2 (phosphorylase kinase catalytic subunit gamma 2)
- PKLR (pyruvate kinase L/R)
- PKM (pyruvate kinase M1/2)
- PMM1 (phosphomannomutase 1)
- PPARGC1A (PPARG coactivator 1 alpha)
- PPP1R3C (protein phosphatase 1 regulatory subunit 3C)
- RB1CC1 (RB1 inducible coiled-coil 1)
- RBKS (ribokinase)
- RBP4 (retinol binding protein 4)
- RGN (regucalcin)
- RPIA (ribose 5-phosphate isomerase A)
- SLC25A13 (solute carrier family 25 member 13)
- SLC37A4 (solute carrier family 37 member 4)
- SORD (sorbitol dehydrogenase)
- ST3GAL2 (ST3 beta-galactoside alpha-2,3-sialyltransferase 2)
- ST6GALNAC1 (ST6 N-acetylgalactosaminide alpha-2,6-sialyltransferase 1)
- ST6GALNAC3 (ST6 N-acetylgalactosaminide alpha-2,6-sialyltransferase 3)
- ST6GALNAC4 (ST6 N-acetylgalactosaminide alpha-2,6-sialyltransferase 4)
- ST6GALNAC5 (ST6 N-acetylgalactosaminide alpha-2,6-sialyltransferase 5)
- ST6GALNAC6 (ST6 N-acetylgalactosaminide alpha-2,6-sialyltransferase 6)
- ST8SIA3 (ST8 alpha-N-acetyl-neuraminide alpha-2,8-sialyltransferase 3)
- ST8SIA4 (ST8 alpha-N-acetyl-neuraminide alpha-2,8-sialyltransferase 4)
- ST8SIA5 (ST8 alpha-N-acetyl-neuraminide alpha-2,8-sialyltransferase 5)
- ST8SIA6 (ST8 alpha-N-acetyl-neuraminide alpha-2,8-sialyltransferase 6)
- STBD1 (starch binding domain 1)
- TFAP2B (transcription factor AP-2 beta)
- TPI1 (triosephosphate isomerase 1)
- UCP2 (uncoupling protein 2)
- UGP2 (UDP-glucose pyrophosphorylase 2)
- UXS1 (UDP-glucuronate decarboxylase 1)
- WDR45 (WD repeat domain 45)
- WIPI1 (WD repeat domain, phosphoinositide interacting 1)

GO term: carbohydrate metabolic process
The chemical reactions and pathways involving carbohydrates, any of a group of organic compounds based of the general formula Cx(H2O)y.
Identifier: GO:0005975
Synonyms: carbohydrate metabolism
Parent terms: is a primary metabolic process
Child terms with annotated genes: polysaccharide metabolic process (31); monosaccharide metabolic process (90); hexitol metabolic process (2); glycerol metabolic process (18); oligosaccharide metabolic process (34); carbohydrate biosynthetic process (61); carbohydrate catabolic process (76); pentitol metabolic process (1); carbohydrate phosphorylation (8)
